GO term: cellular response to hydrogen peroxide
Species: Gallus gallus
Database: Gene Ontology annotations
Description: Any process that results in a change in state or activity of a cell (in terms of movement, secretion, enzyme production, gene expression, etc.) as a result of a hydrogen peroxide (H2O2) stimulus.
Identifier: GO:0070301
Parent terms: is a cellular response to reactive oxygen species; is a response to hydrogen peroxide
Child terms with annotated genes: cellular detoxification of hydrogen peroxide (1)
Aspect: biological process
Evidence codes: IBA biological aspect of ancestor; IEA electronic annotation; IMP mutant phenotype; ISS sequence or structural similarity

Genes annotated directly (4):
- RELA (RELA proto-oncogene, NF-kB subunit): involved in, ISS
- PPIF (peptidylprolyl isomerase F): involved in, IBA; IEA
- SYK (spleen associated tyrosine kinase): involved in, IMP PMID:11434777
- OSER1 (oxidative stress responsive serine rich 1): involved in, IBA

Genes annotated directly: involved in, IEA (19):
TRPA1, SETX, SIRT1, ABL1, FABP1, PPEF2, NET1, A0A8V0YWF9, MAP3K5, PARK7, AQP1, TNFAIP3, NFE2L2, TRPM2, CYP1B1, MAPK13, ECT2, PLEKHA1, ANKZF1

Further genes annotated to more specific terms (1):
CAT
